GO term: galactose metabolic process
Species: Canis lupus familiaris
Database: Gene Ontology annotations
Description: The chemical reactions and pathways involving galactose, the aldohexose galacto-hexose. D-galactose is widely distributed in combined form in plants, animals and microorganisms as a constituent of oligo- and polysaccharides; it also occurs in galactolipids and as its glucoside in lactose and melibiose.
Identifier: GO:0006012
Synonyms: galactose metabolism
Parent terms: is a hexose metabolic process
Child terms with annotated genes: galactose catabolic process (5)
Aspect: biological process
Evidence codes: IBA biological aspect of ancestor; IEA electronic annotation; ISS sequence or structural similarity

Genes annotated directly (1):
- GALK1 (galactokinase 1): involved in, IEA; IBA; ISS

Genes annotated directly: involved in, IEA (4):
CHST1, GALT, GALM, GALE

Further genes annotated to more specific terms (1):
GLB1L
